caffeoyl-CoA: alcohol caffeoyl transferase activity
Arabidopsis thaliana, Gene Ontology annotations

Catalysis of the reaction: caffeoyl-CoA + a saturated primary alcohol = an alkyl caffeate + CoA.

Identifier: GO:0090430
Parent terms: is a acyltransferase activity, transferring groups other than amino-acyl groups
Aspect: molecular function
Evidence codes: IDA direct assay

Genes annotated directly (2):
- LysoPL2 (lysophospholipase 2): enables, IDA PMID:23950498
- FACT (HXXXD-type acyl-transferase family protein): enables, IDA PMID:22797656
